skeletal muscle satellite cell proliferation
Rattus norvegicus, Gene Ontology annotations

The multiplication or reproduction of satellite cells, resulting in the expansion of the cell population. Satellite cells are quiescent cells that are located between the basal lamina and the plasmalemma of the muscle fiber, which are the main contributors to postnatal muscle growth. In adult muscle, satellite cells become activated to divide and differentiate in response to muscle damage.

Identifier: GO:0014841
Parent terms: is a skeletal muscle cell proliferation
Aspect: biological process
Evidence codes: IEA electronic annotation; ISO sequence orthology

Genes annotated directly (2):
- Megf10 (multiple EGF-like domains 10): involved in, IEA; ISO
- Rtl1 (retrotransposon-like 1): acts upstream of or within, ISO | involved in, ISO

Genes annotated directly: acts upstream of or within, ISO (4):
- Dsn1 (DSN1 component of MIS12 kinetochore complex)
- Kpna1 (karyopherin subunit alpha 1)
- Ndc80 (NDC80 kinetochore complex component)
- Sugt1 (SGT1 assembly cochaperone of MIS12 kinetochore complex)
